Organism: Mus musculus
Source: TransmiR v3, ChIP-seq

Level 1: binding at a predicted promoter (320):
mmu-mir-101c, mmu-mir-103-1, mmu-mir-106a, mmu-mir-106b, mmu-mir-10a, mmu-mir-10b, mmu-mir-1192, mmu-mir-1195, mmu-mir-12180, mmu-mir-12182, mmu-mir-12185, mmu-mir-12187, mmu-mir-12188, mmu-mir-12191, mmu-mir-12192, mmu-mir-12193, mmu-mir-12194, mmu-mir-12196, mmu-mir-12197, mmu-mir-12200, mmu-mir-12201, mmu-mir-12206, mmu-mir-124-2, mmu-mir-124-3, mmu-mir-124b,
mmu-mir-128-1, mmu-mir-128-2, mmu-mir-129-1, mmu-mir-130a, mmu-mir-135a-1, mmu-mir-135b, mmu-mir-137, mmu-mir-138-2, mmu-mir-139, mmu-mir-144, mmu-mir-146b, mmu-mir-15a, mmu-mir-16-1, mmu-mir-17, mmu-mir-181c, mmu-mir-181d, mmu-mir-187, mmu-mir-18a, mmu-mir-18b, mmu-mir-1905, mmu-mir-1906-1, mmu-mir-1927, mmu-mir-1932, mmu-mir-1933, mmu-mir-1936,
mmu-mir-1941, mmu-mir-1943, mmu-mir-1945, mmu-mir-1946b, mmu-mir-1948, mmu-mir-1956, mmu-mir-1962, mmu-mir-1963, mmu-mir-1968, mmu-mir-196a-1, mmu-mir-1970b, mmu-mir-1970c, mmu-mir-19a, mmu-mir-19b-1, mmu-mir-19b-2, mmu-mir-204, mmu-mir-20a, mmu-mir-20b, mmu-mir-216a, mmu-mir-217, mmu-mir-21c, mmu-mir-22, mmu-mir-23b, mmu-mir-24-1, mmu-mir-25,
mmu-mir-26b, mmu-mir-27b, mmu-mir-2861, mmu-mir-28a, mmu-mir-290b, mmu-mir-292b, mmu-mir-296, mmu-mir-297a-2, mmu-mir-297a-3, mmu-mir-297a-4, mmu-mir-297b, mmu-mir-297c, mmu-mir-298, mmu-mir-3059, mmu-mir-3067, mmu-mir-3074-1, mmu-mir-3075, mmu-mir-3086, mmu-mir-3089, mmu-mir-3095, mmu-mir-3097, mmu-mir-3100, mmu-mir-3103, mmu-mir-3108, mmu-mir-326,
mmu-mir-328, mmu-mir-330, mmu-mir-335, mmu-mir-338, mmu-mir-342, mmu-mir-346, mmu-mir-3473f, mmu-mir-363, mmu-mir-378c, mmu-mir-3960, mmu-mir-3966, mmu-mir-451a, mmu-mir-466a, mmu-mir-466b-1, mmu-mir-466b-2, mmu-mir-466b-3, mmu-mir-466b-4, mmu-mir-466b-5, mmu-mir-466b-6, mmu-mir-466b-7, mmu-mir-466b-8, mmu-mir-466c-1, mmu-mir-466c-2, mmu-mir-466c-3, mmu-mir-466d,
mmu-mir-466e, mmu-mir-466f-1, mmu-mir-466f-2, mmu-mir-466f-3, mmu-mir-466f-4, mmu-mir-466g, mmu-mir-466h, mmu-mir-466j, mmu-mir-466l, mmu-mir-466m, mmu-mir-466n, mmu-mir-466o, mmu-mir-466p, mmu-mir-467a-1, mmu-mir-467a-10, mmu-mir-467a-2, mmu-mir-467a-3, mmu-mir-467a-4, mmu-mir-467a-5, mmu-mir-467a-6, mmu-mir-467a-7, mmu-mir-467a-8, mmu-mir-467a-9, mmu-mir-467b, mmu-mir-467c,
mmu-mir-467d, mmu-mir-467e, mmu-mir-484, mmu-mir-497b, mmu-mir-499, mmu-mir-5046, mmu-mir-505, mmu-mir-5098, mmu-mir-5100, mmu-mir-5103, mmu-mir-5104b, mmu-mir-5113, mmu-mir-5119, mmu-mir-5120, mmu-mir-5124a, mmu-mir-5125, mmu-mir-5126, mmu-mir-5128, mmu-mir-5129, mmu-mir-5135, mmu-mir-5136, mmu-mir-5615-1, mmu-mir-5620, mmu-mir-5627, mmu-mir-5710,
mmu-mir-592, mmu-mir-615, mmu-mir-6236, mmu-mir-6244, mmu-mir-6347, mmu-mir-6349, mmu-mir-6358, mmu-mir-6362, mmu-mir-6365, mmu-mir-6368, mmu-mir-6369, mmu-mir-6376, mmu-mir-6380, mmu-mir-6391, mmu-mir-6394, mmu-mir-6406, mmu-mir-6408, mmu-mir-6413, mmu-mir-652, mmu-mir-6540, mmu-mir-6541, mmu-mir-6546, mmu-mir-669a-1, mmu-mir-669a-10, mmu-mir-669a-11,
mmu-mir-669a-12, mmu-mir-669a-2, mmu-mir-669a-3, mmu-mir-669a-4, mmu-mir-669a-5, mmu-mir-669a-6, mmu-mir-669a-7, mmu-mir-669a-8, mmu-mir-669a-9, mmu-mir-669b, mmu-mir-669c, mmu-mir-669d, mmu-mir-669d-2, mmu-mir-669e, mmu-mir-669f, mmu-mir-669g, mmu-mir-669h, mmu-mir-669i, mmu-mir-669j, mmu-mir-669k, mmu-mir-669l, mmu-mir-669m-1, mmu-mir-669m-2, mmu-mir-669o, mmu-mir-669p-1,
mmu-mir-669p-2, mmu-mir-688, mmu-mir-6896, mmu-mir-6899, mmu-mir-6910, mmu-mir-692-2, mmu-mir-6923, mmu-mir-6926, mmu-mir-6927, mmu-mir-6929, mmu-mir-6932, mmu-mir-6935, mmu-mir-6938, mmu-mir-6939, mmu-mir-695, mmu-mir-6955, mmu-mir-6956, mmu-mir-6962, mmu-mir-6963, mmu-mir-6968, mmu-mir-6969, mmu-mir-6974, mmu-mir-6980, mmu-mir-6981, mmu-mir-6982,
mmu-mir-6987, mmu-mir-6995, mmu-mir-7005, mmu-mir-7012, mmu-mir-7015, mmu-mir-7019, mmu-mir-7023, mmu-mir-7025, mmu-mir-7042, mmu-mir-7044, mmu-mir-7045, mmu-mir-7047, mmu-mir-7053, mmu-mir-7055, mmu-mir-7061, mmu-mir-7065, mmu-mir-7073, mmu-mir-7074, mmu-mir-7076, mmu-mir-7077, mmu-mir-7078, mmu-mir-708, mmu-mir-7085, mmu-mir-7118, mmu-mir-721,
mmu-mir-7212, mmu-mir-7213, mmu-mir-7216, mmu-mir-7220, mmu-mir-7225, mmu-mir-7227, mmu-mir-7229, mmu-mir-7231, mmu-mir-7235, mmu-mir-7236, mmu-mir-7237, mmu-mir-762, mmu-mir-763, mmu-mir-7651, mmu-mir-7653, mmu-mir-7654, mmu-mir-7656, mmu-mir-7658, mmu-mir-7671, mmu-mir-7681, mmu-mir-7685, mmu-mir-7688, mmu-mir-7689, mmu-mir-770, mmu-mir-7b,
mmu-mir-802, mmu-mir-8091, mmu-mir-8096, mmu-mir-8098, mmu-mir-8110, mmu-mir-8112, mmu-mir-8115, mmu-mir-8116, mmu-mir-8119, mmu-mir-8120, mmu-mir-873a, mmu-mir-876, mmu-mir-9-2, mmu-mir-9-3, mmu-mir-92a-1, mmu-mir-92a-2, mmu-mir-92b, mmu-mir-93, mmu-mir-9718, mmu-mir-9b-3

Level 2: binding at a promoter supported by high-throughput data (298):
mmu-mir-30c-2 mmu-mir-423 mmu-mir-7020 mmu-mir-1306 mmu-mir-8106 mmu-mir-450a-2 mmu-mir-3061 mmu-mir-6999 mmu-mir-1957a mmu-mir-6965 mmu-mir-3062 mmu-mir-375 mmu-mir-6913 mmu-mir-6897 mmu-mir-6400 mmu-mir-7036b mmu-mir-291a mmu-mir-6925 mmu-mir-292a mmu-mir-5616 mmu-mir-7043 mmu-mir-653 mmu-mir-1960 mmu-mir-290a mmu-mir-6971
mmu-mir-7116 mmu-mir-5107 mmu-mir-200c mmu-mir-3474 mmu-mir-7650 mmu-mir-450a-1 mmu-mir-320 mmu-mir-191 mmu-mir-1929 mmu-mir-5123 mmu-mir-1967 mmu-mir-7a-1 mmu-mir-7079 mmu-mir-1947 mmu-mir-7670 mmu-mir-3084-1 mmu-mir-3967 mmu-mir-142a mmu-mir-181a-1 mmu-mir-185 mmu-mir-103-2 mmu-mir-7214 mmu-mir-7064 mmu-mir-6371 mmu-mir-148a
mmu-mir-3473g mmu-mir-212 mmu-mir-6769b mmu-mir-7062 mmu-mir-1982 mmu-mir-7071 mmu-mir-8104 mmu-mir-7026 mmu-mir-6900 mmu-mir-7052 mmu-mir-7667 mmu-mir-6392 mmu-mir-5131 mmu-mir-181b-1 mmu-mir-378a mmu-mir-31 mmu-mir-1839 mmu-mir-6241 mmu-mir-345 mmu-mir-6967-2 mmu-mir-32 mmu-mir-21a mmu-mir-7219 mmu-mir-6374 mmu-mir-8100
mmu-mir-6917 mmu-mir-153 mmu-mir-7009 mmu-mir-690 mmu-mir-99b mmu-mir-7647 mmu-mir-6907 mmu-mir-7674 mmu-mir-3112 mmu-mir-6986 mmu-mir-7022 mmu-mir-3473d mmu-mir-8094 mmu-mir-6516 mmu-mir-6919 mmu-mir-6998 mmu-mir-1b mmu-mir-6961 mmu-mir-7039 mmu-mir-125a mmu-mir-546 mmu-mir-6958 mmu-mir-7024 mmu-mir-7081 mmu-mir-6934
mmu-mir-8118 mmu-mir-6952 mmu-mir-7648 mmu-mir-6905 mmu-mir-7063 mmu-mir-877 mmu-mir-1894 mmu-mir-6933 mmu-mir-7662 mmu-mir-1199 mmu-mir-295 mmu-mir-29b-2 mmu-mir-219b mmu-mir-1934 mmu-mir-7084 mmu-mir-5114 mmu-mir-719 mmu-mir-6902 mmu-mir-6993 mmu-mir-677 mmu-mir-6957 mmu-mir-664 mmu-mir-151 mmu-mir-6964 mmu-mir-7675
mmu-mir-343 mmu-mir-6984 mmu-mir-132 mmu-mir-7655 mmu-mir-6994 mmu-mir-301a mmu-mir-7661 mmu-mir-7054 mmu-mir-686 mmu-mir-293 mmu-mir-30d mmu-mir-324 mmu-mir-7069 mmu-mir-5133 mmu-mir-6948 mmu-mir-8093 mmu-mir-491 mmu-mir-1930 mmu-mir-7682 mmu-mir-186 mmu-mir-9768 mmu-mir-141 mmu-mir-5122 mmu-mir-1949 mmu-mir-155
mmu-mir-26a-2 mmu-mir-698 mmu-mir-6916 mmu-mir-7068 mmu-mir-5618 mmu-mir-761 mmu-mir-7041 mmu-mir-6970 mmu-mir-1958 mmu-mir-3091 mmu-mir-6950 mmu-mir-6946 mmu-mir-7007 mmu-mir-1896 mmu-mir-671 mmu-mir-3077 mmu-mir-5621 mmu-mir-3535 mmu-mir-302a mmu-mir-7067 mmu-mir-3087 mmu-mir-7002 mmu-mir-339 mmu-mir-7089 mmu-mir-1198
mmu-mir-30c-1 mmu-mir-1955 mmu-mir-7652 mmu-mir-6951 mmu-mir-6537 mmu-mir-206 mmu-mir-6918 mmu-mir-6975 mmu-mir-8101 mmu-mir-7238 mmu-mir-7663 mmu-mir-7037 mmu-mir-3064 mmu-mir-7017 mmu-mir-5121 mmu-mir-130b mmu-mir-5104 mmu-mir-6921 mmu-mir-7082 mmu-mir-6399 mmu-mir-1249 mmu-mir-6345 mmu-mir-3068 mmu-mir-3094 mmu-mir-1938
mmu-mir-6898 mmu-mir-542 mmu-mir-8092 mmu-mir-3092 mmu-mir-6922 mmu-mir-3076 mmu-let-7g mmu-mir-450b mmu-mir-6912 mmu-mir-5134 mmu-mir-489 mmu-mir-8103 mmu-mir-1893 mmu-mir-7243 mmu-mir-6405 mmu-mir-6931 mmu-mir-207 mmu-mir-7665 mmu-mir-3098 mmu-mir-223 mmu-mir-6967-1 mmu-mir-706 mmu-mir-7003 mmu-mir-30e mmu-mir-7115
mmu-mir-6418 mmu-mir-1291 mmu-mir-8102 mmu-mir-511 mmu-mir-6996 mmu-mir-29c mmu-mir-33 mmu-mir-8095 mmu-mir-7086 mmu-mir-7001 mmu-mir-322 mmu-mir-6954 mmu-mir-425 mmu-mir-3066 mmu-mir-7036a mmu-mir-7029 mmu-mir-8114 mmu-mir-3084-2 mmu-mir-6928 mmu-mir-150 mmu-mir-693 mmu-mir-3109 mmu-mir-28c mmu-mir-211 mmu-mir-744
mmu-mir-5619 mmu-mir-6407 mmu-mir-351 mmu-mir-7090 mmu-mir-1942 mmu-mir-7051 mmu-mir-1843a mmu-mir-503 mmu-mir-6402 mmu-mir-6942 mmu-mir-301b mmu-mir-7021 mmu-mir-1951 mmu-mir-6904 mmu-mir-291b mmu-mir-7027 mmu-mir-6909 mmu-mir-1231 mmu-mir-302c mmu-mir-6903 mmu-mir-294 mmu-mir-101a mmu-mir-486a mmu-mir-1843b mmu-mir-367
mmu-mir-7038 mmu-mir-7649 mmu-mir-133b mmu-mir-6997 mmu-mir-2139 mmu-mir-302b mmu-mir-6966 mmu-mir-7093 mmu-mir-30a mmu-mir-210 mmu-let-7e mmu-mir-7687 mmu-mir-6979 mmu-mir-7075 mmu-mir-697 mmu-mir-694 mmu-mir-1966 mmu-mir-302d mmu-mir-1892 mmu-mir-6930 mmu-mir-5617 mmu-mir-5106 mmu-mir-3618

Transcription factor: Tcf12 (transcription factor 12)
